Organism: Homo sapiens
Source: Enrichr library Tissue Protein Expression from ProteomicsDB
Set type: proteins with high abundance in a cell line or tissue by mass spectrometry
Resource: https://www.proteomicsdb.org/

Genes (301):
TRIM72, MS4A7, FANCC, PKD2, TRIM14, GSTA2, KAZN, CD33, IRF5, TRBC2, RET, CCDC120, CXCL11, EBPL, MGAM, CTXN1, PARL, UCP3, GGN, TM4SF20, INSC, SPINK9, ADCY6, FGFRL1, PSTPIP2,
FRY, LINC00313, PLXDC1, PFKFB3, DNAI2, SLC24A2, CDHR3, SLC29A3, CRLF2, OR2A5, ATP11A, PTPN7, OR2B2, ZNF10, NR1D1, TGFBR3, PCSK5, MFSD1, LRRC17, LRRIQ4, TXK, CAPS2, CYB5R5, FAM27D1, DGKZ,
ANKRD19P, RHEX, TNFRSF10D, VPREB1, SPTBN5, ARRB2, BTG4, ZNF26, CAMK1, JMJD1C, TMOD2, SLC22A8, PABPC4L, ARHGEF40, PPM1K, GTSF1, CST11, CCDC146, KRT25, TMEM179, SPI1, PRR23E, PAPPA, FNDC5, TET2,
PLD1, SASS6, DNAI4, RNF222, FUT4, AIF1, HCK, GPR20, CLEC11A, C1QTNF12, BACH2, CMKLR2, SLC38A5, MYO9A, KCNS1, CCDC9B, FES, BIN2, HOXD11, IL12RB1, CEP68, KIF9, SLC19A1, IFNA14, MYF6,
CARD9, GLE1, MFSD12, NCF4, PEX26, PEX1, ANKRD33, RAB42, SYT8, LRRC58, SLC35B3, FOXF2, PIM2, NCOA4, C1orf105, GABRE, DACH2, RNF17, CYP4X1, SMAD7, CLBA1, HOMER3, GARIN5A, COL21A1, ATOH1,
FRS3, OR52B4, FBLN7, RAET1E, MICAL2, TUBA4B, JHY, PEAK1, MAGEB5, SYT17, DAGLA, GABRA5, ANXA2P2, UBTFL6, KCNJ11, ATP11B, CD53, DMRTC2, LRRC2, CD4, PWWP3B, NLGN2, OR5AC1, CHD6, CLNK,
CPSF4L, OVOS2P, RNF103, CST7, RXRG, ACAN, C3P1, PPP1R27, PLEK, CFAP20DC, PKD1L2, SRGN, UBE2E3, DUSP15, SLC35A1, HVCN1, GK2, SSH1, SYTL1, BARX1, C16orf96, ZNF430, LRRC39, NSUN7, DOC2B,
PLEKHG7, H1-6, TM7SF3, COLEC12, CHRM5, CCDC77, EXTL3, ABHD15, CDC14B, LRRTM1, HDAC10, HSFX1, METTL25B, NLRP1, SLC2A5, DPY19L3, TMEM208, ARHGAP9, CKAP2, SLC35C1, CEP76, TNFSF13B, MBIP, DGKH, GALR3,
TMEM160, ACTL8, LRRN4, ACY3, KRT27, DCAF4L1, NOBOX, C21orf58, SLC36A1, KRT28, PRG4, MAPK4, NOAZFP, ZNF790, KCTD6, TRPM8, SYT5, GPX5, TMC8, DOK3, MAD2L1BP, ABCC10, DYDC2, BBX, CKLF,
ZFX, CD86, AGTPBP1, PROK2, ZNF783, S1PR4, NOD2, CFAP206, WDR62, ANGEL1, SFT2D1, MSANTD3, C19orf81, ALG9, MYO16, CSRNP3, HYDIN, DACH1, PRB3, LCE3D, FSAF1, ADTRP, FGR, ARV1, FXYD7,
TMEM135, FAM163A, LILRB4, PIP4P2, ZNF788P, RABGAP1L, HSF4, ASXL3, ARHGAP15, ODC1, CCDC171, FCGR1A, POLQ, SNRNP35, ATP1B4, GPR183, CC2D2A, SV2B, SLC30A10, RASGRF1, RNF112, KIAA1614, KASH5, TESC, LMLN,
PANK1, NOS2, MTHFD2L, ZAR1L, ATP9B, CEACAM6, ARL4C, OR11A1, SLC19A2, GLRA1, UCN3, KIR3DX1, CHST1, IQCJ, NHERF4, CBX6, KIAA1958, RGS9BP, ANKRD10, TYROBP, PITPNM3, CLN3, NEMP1, ZNF813, APH1A,
PATJ

Set: HL-60 cell
